Organism: Homo sapiens
Source: CellMarker 2.0
Tissue: Undefined
Condition: Undefined

Marker genes (2):
- ITGA6 (integrin subunit alpha 6): reported as CD49f; experiment (PMID 32345613)
- PROM1 (prominin 1): reported as CD133; experiment (PMID 32345613)

Cell type: Cancer stem cell, Undefined, Undefined
Papers: YAP1 mediates gastric adenocarcinoma peritoneal metastases that are attenuated by YAP1 inhibition. Gut 2020 (PMID 32345613)
